Organism: Homo sapiens
Source: Harmonizome dataset COSMIC Cell Line Gene Mutation Profiles
Set type: cell line
Association: gene-cell line associations by mutation of gene in cell line
Measurement: gene mutation by data aggregation

Genes (279):
ABCA3, ABHD14A, ADAMTS9, AFF3, AHNAK, AK9, AKNA, ALDH9A1, AMBN, ANKFN1, ANKLE1, ANKRD33, ANKS1A, ARHGAP24, ARHGAP33, ARID4A, ARSB, AS3MT, ASAP1, ASB11, ATAD3A, ATN1, ATP11C, ATP2B3, ATP5F1C,
BAG3, BBS9, BRD3, CAPZA1, CARS2, CCAR2, CCDC150, CCL4L1, CDC27, CDC42BPA, CDK5, CEBPD, CELA2A, CELF4, CEP112, CEP135, CEP350, CHAT, CHD3, CHRNB4, CHST15, CIT, CLASP2, CLCN2, CMAHP,
CNOT1, CNOT3, CNTN6, COG4, COL11A2, CSMD2, CTAG2, CTNND1, CTNS, CUBN, CUTA, CXCL5, CXCR2, CYP24A1, CYP2A7, D2HGDH, DACH1, DAZAP1, DDX11, DEPDC1B, DHX29, DLC1, DLG3, DMAP1, DNAAF3,
DNAH8, DNAH9, DND1, DPYSL4, DSCAM, DSP, DTX2, DUSP12, ECI1, EDEM2, EEIG1, EGFLAM, EIF4E2, ELFN1, EMP2, ENGASE, EPS8L3, ETNK1, EVC2, FAM161B, FANCC, FAT1, FAT3, FBXO24, FER1L6,
FGF23, FHOD1, FIGN, FMNL2, FN1, FOXD4, GALNT6, GARIN3, GBF1, GLRA3, GOLGA3, GOLGB1, GPCPD1, GRID1, GSDMB, GUCY1A2, HEATR6, HGF, HIVEP3, HLA-B, HLA-C, HNRNPF, HSPA1B, HSPG2, IAH1,
IFT122, IGSF3, INPPL1, IPO8, IWS1, KAT5, KCNH8, KCNJ3, KCNN2, KIAA0513, KIF18B, KPNA3, KRAS, KRTAP10-3, LAMA1, LAMB1, LAT, LCA5, LEFTY2, LILRA4, LRIG2, LRIG3, MACC1, MADD, MAP3K4,
MAPK4, MCM9, MMP10, MPHOSPH8, MRGPRG, MS4A18, MTMR2, MUC4, MUC5AC, MUC5B, MUC6, MYCBP2, MYH4, MYL10, MYLK2, NIPSNAP1, NOTCH2, NR2E1, NSD1, NUP153, NUTM2F, OBSCN, OLFM3, OR10J3, OR12D3,
OR4K2, OR51D1, OR5B21, OR5P2, OR6B3, PALD1, PAX3, PCDHA5, PCDHB7, PCDHGA10, PDE4DIP, PDIA3, PDZD2, PFKL, PGAM2, PGM1, PITPNM3, PKD1L3, PKHD1L1, PLBD1, PLCB3, PLEKHB2, POGZ, POLDIP3, POTEF,
PPP1R12B, PPP1R15B, PRDM15, PRMT8, PRPSAP2, PRSS23, PRUNE2, PSKH2, PTPN23, PUM2, RBM27, RGS6, RHOXF2, RHPN2, RIN2, RNF17, ROR2, RSU1, RYR1, RYR2, SAGE1, SCAPER, SDCBP2, SEMA4D, SETDB1,
SETX, SF3B4, SFI1, SH2D4B, SH2D6, SIPA1L1, SIRPA, SLC10A2, SLC6A15, SLC7A6, SLC9B1, SLCO5A1, SNAP29, SPATA13, SPECC1, SPTB, SPTY2D1, ST6GALNAC3, STAT5B, STON1, STON1-GTF2A1L, STRN3, SYNE1, TAS2R41, TBC1D9B,
TENM2, TEP1, THSD1, TKT, TLR1, TLR10, TMPRSS13, TNIK, TP53, TRAPPC1, TRMT10B, TTF2, TTN, UFC1, UGP2, UNC5D, USP2, USP20, USP34, USP42, WDR45B, WDR47, WDR72, WSB1, XDH,
YIPF3, ZDHHC11B, ZP1, ZPLD1

Set: SU8686
Homo sapiens (human) pancreatic adenocarcinoma cell line. The line was developed from a wedge biosy of a liver metastasis of a pancreatic ductal carcinoma. (BRENDA Tissue and Enzyme Source Ontology, BTO_0001904)
